# oxidoreductase activity, acting on paired donors, with incorporation or reduction of molecular oxygen, reduced flavin or flavoprotein as one donor, and incorporation of one atom of oxygen

Organism: Caenorhabditis elegans
Source: Gene Ontology annotations
Aspect: molecular function
Evidence codes: IBA biological aspect of ancestor; IEA electronic annotation

Catalysis of an oxidation-reduction (redox) reaction in which hydrogen or electrons are transferred from reduced flavin or flavoprotein and one other donor, and one atom of oxygen is incorporated into one donor.

Genes annotated directly (1):
- coq-6 (Ubiquinone biosynthesis monooxygenase COQ6, mitochondrial): enables, IEA

Genes annotated directly: enables, IBA (40):
cyp-34A7 cyp-34A1 cyp-33C5 cyp-35B2 cyp-34A10 cyp-33C2 cyp-35A1 dach-1 cyp-23A1 cyp-33C11 cyp-33C12 cyp-34A9 cyp-33A1 cyp-34A2 cyp-35A3 cyp-33C3 cyp-34A8 cyp-33C4 daf-9 cyp-33C6 cyp-33C9 cyp-33D3 cyp-35A4 cyp-33C1 cyp-35D1
cyp-34A5 cyp-34A6 cyp-33B1 cyp-33E3 cyp-35A5 cyp-33E2 cyp-35C1 cyp-35B1 cyp-36A1 cyp-35B3 cyp-33C8 cyp-35A2 cyp-33D1 cyp-33C7 cyp-33E1

Identifier: GO:0016712
Parent terms: is a monooxygenase activity; is a oxidoreductase activity, acting on paired donors, with incorporation or reduction of molecular oxygen
